GO0015991 atp hydrolysis coupled proton transport
Homo sapiens, miEAA, miRWalk GO mature

microRNAs (70):
- hsa-miR-629-5p
- hsa-miR-503-5p
- hsa-miR-128-3p
- hsa-miR-149-5p
- hsa-miR-193b-3p
- hsa-miR-181a-5p
- hsa-miR-1-3p
- hsa-miR-15b-5p
- hsa-miR-361-5p
- hsa-miR-30a-5p
- hsa-miR-423-3p
- hsa-miR-9-5p
- hsa-miR-320b
- hsa-let-7c-3p
- hsa-miR-26a-5p
- hsa-let-7a-5p
- hsa-miR-26b-5p
- hsa-miR-122-5p
- hsa-miR-652-3p
- hsa-miR-218-5p
- hsa-miR-24-3p
- hsa-miR-1301-3p
- hsa-let-7b-5p
- hsa-miR-221-3p
- hsa-miR-769-3p
- hsa-miR-335-5p
- hsa-miR-339-3p
- hsa-miR-130b-3p
- hsa-miR-125b-5p
- hsa-miR-374b-5p
- hsa-miR-744-5p
- hsa-miR-331-3p
- hsa-miR-23a-3p
- hsa-miR-1260b
- hsa-miR-92a-3p
- hsa-miR-101-3p
- hsa-miR-155-5p
- hsa-miR-185-5p
- hsa-miR-19b-3p
- hsa-miR-124-3p
- hsa-miR-1226-5p
- hsa-miR-92b-3p
- hsa-miR-23b-3p
- hsa-miR-30c-5p
- hsa-miR-455-3p
- hsa-miR-421
- hsa-miR-877-5p
- hsa-miR-18a-3p
- hsa-miR-10a-5p
- hsa-miR-15a-5p
- hsa-miR-324-3p
- hsa-miR-103a-3p
- hsa-miR-629-3p
- hsa-miR-100-5p
- hsa-miR-196a-5p
- hsa-miR-423-5p
- hsa-miR-125a-3p
- hsa-miR-125a-5p
- hsa-miR-1229-3p
- hsa-miR-17-5p
- hsa-miR-132-3p
- hsa-miR-324-5p
- hsa-miR-151a-5p
- hsa-miR-615-3p
- hsa-miR-320a-3p
- hsa-miR-877-3p
- hsa-miR-16-5p
- hsa-miR-93-5p
- hsa-miR-3200-3p
- hsa-let-7f-5p
